T84 LARGE INTESTINE
Homo sapiens, Enrichr library Cancer Cell Line Encyclopedia

Set type: genes highly expressed in a cancer cell line relative to other lines
Resource: https://portals.broadinstitute.org/ccle/home

Genes (99):
- GARIN3 (golgi associated RAB2 interactor family member 3)
- LGR5 (leucine rich repeat containing G protein-coupled receptor 5)
- RPA4 (replication protein A4)
- LOC100506373
- PPP1R14D (protein phosphatase 1 regulatory inhibitor subunit 14D)
- ACVR1B (activin A receptor type 1B)
- ZXDB (zinc finger X-linked duplicated B)
- HEPH (hephaestin)
- PPP1R1B (protein phosphatase 1 regulatory inhibitor subunit 1B)
- TRABD2A (TraB domain containing 2A)
- BCO1 (beta-carotene oxygenase 1)
- POF1B (POF1B actin binding protein)
- LRRC19 (leucine rich repeat containing 19)
- STYXL2 (serine/threonine/tyrosine interacting like 2)
- KCNV1 (potassium voltage-gated channel modifier subfamily V member 1)
- SLC22A13 (solute carrier family 22 member 13)
- BATF2 (basic leucine zipper ATF-like transcription factor 2)
- CDX2 (caudal type homeobox 2)
- SPINK1 (serine peptidase inhibitor Kazal type 1)
- CYP2B6 (cytochrome P450 family 2 subfamily B member 6)
- CHDH (choline dehydrogenase)
- C3orf85 (chromosome 3 open reading frame 85)
- USH1C (USH1 protein network component harmonin)
- LOC100506431 (B2 RNA)
- AKAP14 (A-kinase anchoring protein 14)
- CEACAM5 (CEA cell adhesion molecule 5)
- CDH17 (cadherin 17)
- GAN (gigaxonin)
- HOXA6 (homeobox A6)
- MAPRE3 (microtubule associated protein RP/EB family member 3)
- ITGA9 (integrin subunit alpha 9)
- SLC12A2 (solute carrier family 12 member 2)
- GLYCTK (glycerate kinase)
- MLEC (malectin)
- ANKRD40CL (ANKRD40 C-terminal like)
- LGALS4 (galectin 4)
- B4GALNT3 (beta-1,4-N-acetyl-galactosaminyltransferase 3)
- EGFLAM-AS2 (EGFLAM antisense RNA 2)
- ANKS4B (ankyrin repeat and sterile alpha motif domain containing 4B)
- HOXB9 (homeobox B9)
- GPR15LG (G protein-coupled receptor 15 ligand)
- TMED6 (transmembrane p24 trafficking protein 6)
- HMGCS2 (3-hydroxy-3-methylglutaryl-CoA synthase 2)
- SPON1 (spondin 1)
- XYLB (xylulokinase)
- AOAH (acyloxyacyl hydrolase)
- SAMD5 (sterile alpha motif domain containing 5)
- LOC100132234
- HOTTIP (HOXA distal transcript antisense RNA)
- MUC3A (mucin 3A, cell surface associated)
- ANP32CP (acidic nuclear phosphoprotein 32 family member C, pseudogene)
- KRTAP4-12 (keratin associated protein 4-12)
- MMP7 (matrix metallopeptidase 7)
- CFTR (CF transmembrane conductance regulator)
- MYO15B (myosin XVB)
- PLEKHG6 (pleckstrin homology and RhoGEF domain containing G6)
- CLDN2 (claudin 2)
- HHLA2 (HHLA2 member of B7 family)
- ENTPD5 (ectonucleoside triphosphate diphosphohydrolase 5)
- IHH (Indian hedgehog signaling molecule)
- CDHR5 (cadherin related family member 5)
- FABP1 (fatty acid binding protein 1)
- TRIM31 (tripartite motif containing 31)
- LRATD1 (LRAT domain containing 1)
- ABCA2 (ATP binding cassette subfamily A member 2)
- APEX2 (apurinic/apyrimidinic endodeoxyribonuclease 2)
- CDX1 (caudal type homeobox 1)
- SLC22A3 (solute carrier family 22 member 3)
- VIL1 (villin 1)
- FGFR4 (fibroblast growth factor receptor 4)
- LOC338579
- LOC100507570
- FFAR4 (free fatty acid receptor 4)
- SLC8B1 (solute carrier family 8 member B1)
- OVOL1 (ovo like transcriptional repressor 1)
- SGK2 (serum/glucocorticoid regulated kinase 2)
- SLC39A2 (solute carrier family 39 member 2)
- HOXB8 (homeobox B8)
- GUCA2A (guanylate cyclase activator 2A)
- PHGR1 (proline, histidine and glycine rich 1)
- GUCY2C (guanylate cyclase 2C)
- FUT2 (fucosyltransferase 2 (H blood group))
- KRT20 (keratin 20)
- HNF1A (HNF1 homeobox A)
- CXCL11 (C-X-C motif chemokine ligand 11)
- BCL2L14 (BCL2 like 14)
- ATP10B (ATPase phospholipid transporting 10B (putative))
- CLRN3 (clarin 3)
- HNF4A (hepatocyte nuclear factor 4 alpha)
- PRICKLE3 (prickle planar cell polarity protein 3)
- SLC6A20 (solute carrier family 6 member 20)
- MUC12 (mucin 12, cell surface associated)
- MUC13 (mucin 13, cell surface associated)
- EPS8L3 (EPS8 signaling adaptor L3)
- MYO1A (myosin IA)
- GPA33 (glycoprotein A33)
- LOC100289255
- LOC730102
- KRTAP3-1 (keratin associated protein 3-1)
